GO term: L-ornithine biosynthetic process
Species: Macaca mulatta
Database: Gene Ontology annotations
Description: The chemical reactions and pathways resulting in the formation of ornithine, an amino acid only rarely found in proteins, but which is important in living organisms as an intermediate in the reactions of the urea cycle and in arginine biosynthesis.
Identifier: GO:0006592
Synonyms: ornithine anabolism; ornithine biosynthesis; ornithine formation; ornithine synthesis
Parent terms: is a ornithine metabolic process; is a amino acid biosynthetic process; is a non-proteinogenic amino acid biosynthetic process
Aspect: biological process
Evidence codes: IEA electronic annotation

Genes annotated directly (1):
- ALDH18A1 (aldehyde dehydrogenase 18 family member A1): involved in, IEA
